# HP_ERYTHROID_DYSPLASIA

Organism: Homo sapiens
Source: MSigDB 2026.2.Hs, Human Phenotype Ontology

Erythroid dysplasia. Dysplasia in the erythroid lineage, which presents with a variety of morphological changes in the bone marrow, including nuclear budding or irregular nuclear contour in erythroblasts. [PMID:26791933]

Members (9):
RPL17 PTCRA DDX41 SLC19A1 KLF1 UBA1 TBXAS1 MYSM1 SLC30A7

Exact source: HP:0031688
